abnormal glycogen level
Mus musculus, Mouse Genome Informatics, Mammalian Phenotype annotations of single-gene genotypes

any anomaly in the concentration of this readily converted carbohydrate reserve, found in most tissues of the body, especially liver and muscle

Identifier: MP:0005437
Parent terms: is a abnormal glycogen homeostasis
Child terms with annotated genes: decreased glycogen level (67); increased glycogen level (57); abnormal liver glycogen level (82); abnormal muscle glycogen level (39); abnormal brain glycogen level (5); abnormal adipose tissue glycogen level (2); abnormal kidney glycogen level (4); abnormal lung glycogen level (4)

Genes whose perturbation gives this phenotype (1):
- Npy1r (neuropeptide Y receptor Y1): Npy1r<tm1Tped>/Npy1r<tm1Tped> PMID:11287097

Further genes annotated to more specific terms (119):
- Phkb (phosphorylase kinase beta)
- Mir122 (microRNA 122)
- Il6st (interleukin 6 signal transducer)
- Ccr5 (C-C motif chemokine receptor 5)
- Insr (insulin receptor)
- Bcs1l (BCS1 homolog, ubiquinol-cytochrome c reductase complex chaperone)
- Acta1 (actin alpha 1, skeletal muscle)
- Prkag3 (protein kinase, AMP-activated, gamma 3 non-catalytic subunit)
- Mirc36
- Mrap (melanocortin 2 receptor accessory protein)
- Hprt1 (hypoxanthine phosphoribosyltransferase 1)
- Adcyap1 (adenylate cyclase activating polypeptide 1)
- Gjb1 (gap junction protein, beta 1)
- Ncoa3 (nuclear receptor coactivator 3)
- Serac1 (serine active site containing 1)
- Pnpla7 (patatin-like phospholipase domain containing 7)
- Opa3 (optic atrophy 3)
- Gys2 (glycogen synthase 2)
- Acadvl (acyl-Coenzyme A dehydrogenase, very long chain)
- Ppara (peroxisome proliferator activated receptor alpha)
- Zbtb20 (zinc finger and BTB domain containing 20)
- Plin5 (perilipin 5)
- Slu7 (SLU7 splicing factor homolog (S. cerevisiae))
- Foxo1 (forkhead box O1)
- G6pc1 (glucose-6-phosphatase catalytic subunit 1)
- Mlxipl (MLX interacting protein-like)
- Gsk3a (glycogen synthase kinase 3 alpha)
- Gck (glucokinase)
- Pfkm (phosphofructokinase, muscle)
- Pex11b (peroxisomal biogenesis factor 11 beta)
- Abcg2 (ATP binding cassette subfamily G member 2 (Junior blood group))
- Abcb11 (ATP-binding cassette, sub-family B member 11)
- Cav1 (caveolin 1, caveolae protein)
- cab (cardiac abnormality)
- Irs2 (insulin receptor substrate 2)
- Stk40 (serine/threonine kinase 40)
- Ppp1r3g (protein phosphatase 1, regulatory subunit 3G)
- Dhtkd1 (dehydrogenase E1 and transketolase domain containing 1)
- Prkab2 (protein kinase, AMP-activated, beta 2 non-catalytic subunit)
- Gckr (glucokinase regulatory protein)
- Dnajc15 (DnaJ heat shock protein family (Hsp40) member C15)
- Lifr (LIF receptor alpha)
- Rcn3 (reticulocalbin 3, EF-hand calcium binding domain)
- Lamp2 (lysosomal-associated membrane protein 2)
- Slc37a4 (solute carrier family 37 (glucose-6-phosphate transporter), member 4)
- Aida (axin interactor, dorsalization associated)
- Ckm (creatine kinase, muscle)
- Pik3cb (phosphatidylinositol-4,5-bisphosphate 3-kinase catalytic subunit beta)
- Pex1 (peroxisomal biogenesis factor 1)
- Ppp1r3c (protein phosphatase 1, regulatory subunit 3C)
- Gnmt (glycine N-methyltransferase)
- Hsd11b1 (hydroxysteroid 11-beta dehydrogenase 1)
- Calr (calreticulin)
- Pygm (muscle glycogen phosphorylase)
- Osmr (oncostatin M receptor)
- Afp (alpha fetoprotein)
- H6pd (hexose-6-phosphate dehydrogenase (glucose 1-dehydrogenase))
- Lmod3 (leiomodin 3 (fetal))
- Pdk4 (pyruvate dehydrogenase kinase, isoenzyme 4)
- Crtc2 (CREB regulated transcription coactivator 2)
- Epm2a (epilepsy, progressive myoclonic epilepsy, type 2 gene alpha)
- Mss51 (MSS51 mitochondrial translational activator)
- Ninj2 (ninjurin 2)
- Klf15 (Kruppel-like transcription factor 15)
- Gyg1 (glycogenin 1)
- Pcca (propionyl-Coenzyme A carboxylase, alpha polypeptide)
- Fabp3 (fatty acid binding protein 3, muscle and heart)
- Pck1 (phosphoenolpyruvate carboxykinase 1, cytosolic)
- Fgf21 (fibroblast growth factor 21)
- Mark3 (MAP/microtubule affinity regulating kinase 3)
- Slc30a10 (solute carrier family 30, member 10)
- Pnpla2 (patatin-like phospholipase domain containing 2)
- Cthrc1 (collagen triple helix repeat containing 1)
- Crebbp (CREB binding protein)
- Whrn (whirlin)
- Pfkfb2 (6-phosphofructo-2-kinase/fructose-2,6-biphosphatase 2)
- Mad2l1bp (MAD2L1 binding protein)
- Ppp1r3a (protein phosphatase 1, regulatory subunit 3A)
- Prkaa2 (protein kinase, AMP-activated, alpha 2 catalytic subunit)
- Plau (plasminogen activator, urokinase)
- Phka1 (phosphorylase kinase alpha 1)
- Fstl1 (follistatin-like 1)
- Cd36 (CD36 molecule)
- Cyth3 (cytohesin 3)
- Pygl (liver glycogen phosphorylase)
- Lepr (leptin receptor)
- Fnip1 (folliculin interacting protein 1)
- skimp
- Man2c1 (mannosidase, alpha, class 2C, member 1)
- Cxadr (coxsackie virus and adenovirus receptor)
- Lmna (lamin A)
- Epm2aip1 (EPM2A interacting protein 1)
- Gbe1 (1,4-alpha-glucan branching enzyme 1)
- Scg5 (secretogranin V)
- Fstl3 (follistatin-like 3)
- Lpin1 (lipin 1)
- Grb10 (growth factor receptor bound protein 10)
- Pik3c2g (phosphatidylinositol-4-phosphate 3-kinase catalytic subunit type 2 gamma)
- Wdfy2 (WD repeat and FYVE domain containing 2)
- Slc2a4 (solute carrier family 2 (facilitated glucose transporter), member 4)
- Adra1b (adrenergic receptor, alpha 1b)
- Twist2 (twist basic helix-loop-helix transcription factor 2)
- Sc5d (sterol-C5-desaturase)
- Dnajb9 (DnaJ heat shock protein family (Hsp40) member B9)
- Acacb (acetyl-Coenzyme A carboxylase beta)
- Cebpa (CCAAT/enhancer binding protein alpha)
- Gys1 (glycogen synthase 1, muscle)
- Gaa (glucosidase, alpha, acid)
- Mir92b (microRNA 92b)
- Tub (TUB bipartite transcription factor)
- Samd4 (sterile alpha motif domain containing 4)
- Dgat2 (diacylglycerol O-acyltransferase 2)
- Nhlrc1 (NHL repeat containing 1)
- Prkag2 (protein kinase, AMP-activated, gamma 2 non-catalytic subunit)
- Agl (amylo-1,6-glucosidase, 4-alpha-glucanotransferase)
- Eif2ak3 (eukaryotic translation initiation factor 2 alpha kinase 3)
- Atxn2 (ataxin 2)
- Lipe (lipase E, hormone sensitive type)
- Rps6ka3 (ribosomal protein S6 kinase A3)
